Organism: Dictyostelium discoideum
Source: Gene Ontology annotations
Aspect: cellular component
Evidence codes: IBA biological aspect of ancestor; IEA electronic annotation

Genes annotated directly (1):
- DDB_G0268320 (hypothetical protein): part of, IBA; IEA

GO term: exomer complex
A protein complex that acts as a selective cargo adaptor mediating the selective transport of specific membrane proteins from the trans-Golgi network (TGN) to the plasma membrane.
Identifier: GO:0034044
Parent terms: is a protein-containing complex; part of Golgi apparatus; part of trans-Golgi network transport vesicle
